Organism: Drosophila melanogaster
Source: FlyBase phenotype annotations (phenotypic class, or the anatomical structure affected)

Genes whose perturbation gives this phenotype (3):
- form3 (formin 3): form3<C265> (larval stage) PMID:40084430; form3<MI08774-GFSTF.2> (larval stage) PMID:40084430
- kon (kon-tiki): kon<sj11> (embryonic stage) PMID:33993253
- salm (spalt major): salm<sj154> (embryonic stage) PMID:33993253; salm<sj340> (embryonic stage) PMID:33993253

Further genes annotated to more specific terms (11):
- slou (slouch)
- tin (tinman)
- polo (polo)
- bsd (back seat driver)
- tum (tumbleweed)
- numb (numb)
- Ubx (Ultrabithorax)
- Poxm (Pox meso)
- htl (heartless)
- cdm (cadmus)
- insc (inscuteable)

Phenotype: dorsal transverse muscle
The only dorsally located hypodermal muscle of the embryonic/larval musculature with a transverse orientation. It is only present in the abdominal segments.
Identifier: FBbt:00058304
Synonyms: DT1 muscle
Parent terms: is a transverse muscle
Child terms with annotated genes: dorsal transverse muscle cell (11); A1-7 dorsal transverse muscle 1 (7)
